# MP:0008582 short photoreceptor inner segment

Organism: Mus musculus
Source: Enrichr library MGI Mammalian Phenotype 2017
Set type: genes associated with a phenotype

Genes (14):
Atp1b2, Cln8, Crb1, Crx, Lca5, Oat, Pde6a, Rp1, Rpe65, Rpgrip1, Stra6, Syne2, Tulp1, Ush2a
